# RERF-GC-1B

Organism: Homo sapiens
Source: Harmonizome dataset COSMIC Cell Line Gene CNV Profiles
Set type: cell line
Association: gene-cell line associations by copy number variation of gene across cell lines
Measurement: copy number variation by microarray

cell line derived from stomach (Cancer Cell Line Encyclopedia)

High copy number (252):
GRK5, PRLHR, VAX1, RAB11FIP2, ATRNL1, OAT, GUCY2GP, KCNK18, GPAM, NKX1-2, SFXN4, ZDHHC6, GFRA1, CASC2, NANOS1, PDZD8, RGS10, EMX2OS, EMX2, MIR4681, BAG3, MIR3663, TECTB, VTI1A, EIF3A,
INPP5F, FAM204A, LHPP, ACSL5, SNORA19, ENO4, TIAL1, SLC18A2, SHTN1, CACUL1, PRDX3, HSPA12A, CHST15, CCDC172, ALCAM, CBLB, CPXM2, GPR26, GRIP2, SETD5, OXTR, SSUH2, FAM194C, LMCD1, CAV3,
XPC, LHFPL4, SLC6A6, SRGAP3-AS3, THUMPD3, LINC00312, CHCHD4, SRGAP3, LMCD1-AS1, TAMM41, TMEM43, FGD5, CCDC174, LSM3, EMC3, FGD5P1, GHRLOS, CAND2, BRPF1, MTMR14, FAM133CP, TTLL3, TPRXL, SLC6A1-AS1, TMEM40,
FANCD2OS, CRELD1, LINC00620, ATP2B2, ARPC4-TTLL3, IRAK2, BRK1, OGG1, GHRL, CAMK1, BICC1, SLC6A1, IL17RE, IL17RC, FANCD2, HRH1, CISD1, TATDN2, RPUSD3, RPL32, PRRT3, JAGN1, LINC00852, CPNE9, FBLN2,
SEC13, MIR885, LOC401052, TFAM, CIDEC, SLC6A11, PRRT3-AS1, UBE2D1, VHL, TADA3, ARPC4, WNT7A, HDAC11, CIDECP1, NUP210, ACTR5, THNSL1, TIMP4, PHYHIPL, FAM13C, RAF1, TSEN2, PPP1R16B, MKRN2, SLC32A1,
JMJD1C-AS1, SYN2, MIR548AV, MRLN, MIR1296, PLCG1, ZHX3, PPARG, TMEM26, NRBF2, SLC16A9, ARHGAP21, CCDC6, PRTFDC1, RTKN2, LINC01553, RHOBTB1, CDK1, EMILIN3, ENKUR, CABCOCO1, LPIN3, GPR158-AS1, JMJD1C, ARID5B,
TTI1, OTUD1, TOP1, MAFB, ARHGAP40, VSTM2L, EGR2, ZNF365, ADIG, ANK3, ADO, TGM2, CHD6, RPRD1B, LOC100287792, CTNNBL1, RALGAPB, SNORA71C, BPI, SNORA71B, SNHG11, SNORA71D, KIAA1755, LINC00489, SNORA71A,
SNHG17, LBP, PGM2L1, SLPI, PTPRT, BLCAP, NNAT, PI3, SEMG1, WFDC5, KCNS1, SEMG2, STK4-DT, LIPT2, STK4, KCNE3, POLD3, SCARNA15, WFDC12, L3MBTL1, SRSF6, TOMM34, SGK2, YWHAB, OSER1-DT,
R3HDML, JPH2, PABPC1L, RIMS4, KCNK15, IFT52, GTSF1L, OSER1, MYBL2, ADA, CCN5, FITM2, TOX2, MIR3646, TTPAL, GDAP1L1, LINC01620, HNF4A, PKIG, SERINC3, MIR3194, SALL4, ATP9A, NFATC2, ZFP64,
TSHZ2, ZNF217, SUMO1P1, DENND10P1, GRM7, RAD18, VENTXP7, SGO1-AS1, PP2D1, SATB1, VGLL4, KCNH8, ZNF385D, MIR4791, KAT2B, RAB5A, LOC339862, SGO1, EFHB, LINC00606, ATG7, TBC1D5, IQSEC1, REEP3, KIAA1217,
MIR603, SNORD112

Low copy number (34):
- AGAP1 (ArfGAP with GTPase domain, ankyrin repeat and PH domain 1)
- OR4F17 (olfactory receptor family 4 subfamily F member 17)
- UQCRBP1 (ubiquinol-cytochrome c reductase binding protein pseudogene 1)
- SAXO1 (stabilizer of axonemal microtubules 1)
- MIR3152 (microRNA 3152)
- ADAMTSL1 (ADAMTS like 1)
- MIR1468 (microRNA 1468)
- AMER1 (APC membrane recruitment protein 1)
- ARHGEF9 (Cdc42 guanine nucleotide exchange factor 9)
- SH3GL2 (SH3 domain containing GRB2 like 2, endophilin A1)
- MTMR8 (myotubularin related protein 8)
- ASB12 (ankyrin repeat and SOCS box containing 12)
- CNTLN (centlein)
- FAAH2 (fatty acid amide hydrolase 2)
- TEX13A (testis expressed 13A)
- POU3F4 (POU class 3 homeobox 4)
- SPIN2A (spindlin family member 2A)
- DACH2 (dachshund family transcription factor 2)
- SPIN2B (spindlin family member 2B)
- SLC24A2 (solute carrier family 24 member 2)
- HDX (highly divergent homeobox)
- SPIN3 (spindlin family member 3)
- KLHL4 (kelch like family member 4)
- CYLC1 (cylicin 1)
- MIR651 (microRNA 651)
- MID1 (midline 1)
- PDE4D (phosphodiesterase 4D)
- LRRC19 (leucine rich repeat containing 19)
- CCSER1 (coiled-coil serine rich protein 1)
- PLAA (phospholipase A2 activating protein)
- CAAP1 (caspase activity and apoptosis inhibitor 1)
- IFT74 (intraflagellar transport 74)
- PUDP (pseudouridine 5'-phosphatase)
- CES1P1 (carboxylesterase 1 pseudogene 1)
